# ZNF566 (zinc finger protein 566)

Organism: Homo sapiens
Source: ChEA3, Enrichr query co-occurrence library
Content: the 300 genes that most often appear with the factor in gene lists submitted for enrichment analysis

Co-occurring genes (299):
EGR1, ZNF260, NCOA3, POLR1B, ZNF569, ZNF529, LCOR, PDPK1, ZNF567, ZNF420, ZNF91, ZFP30, ZFP14, PXDN, POLR1G, BHLHE40, HOOK2, ZNF302, G2E3, HOOK1, ZNF253, ZNF146, VSIG2, ABCB1, KLHL24,
POLR2D, THBS1, ZNF83, CHEK2, DDIT4, FEM1C, FZD9, FOS, ZNF850, PCDHB16, AURKB, ATM, ZNF644, ZFP82, COLEC11, LRIG1, RGS2, ZNF793, HNRNPU, CDKN1A, ZNF585A, ZNF780A, ZNF480, ZNF136, ZNF320,
POPDC1, DNA2, ZNF829, ZNF708, CISD2, ZNF571, SERPINB8, ZNF43, ZNF680, CDK6, ATRX, CCN2, CHD6, TP53INP1, CREBRF, ZNF585B, ZNF84, ZNF507, AHR, PIGU, PRKACB, CPA4, ADM, BCLAF1, CELSR1,
CHD9, ZNF527, GDF15, HOOK3, MYC, ZNF180, ZNF14, LPP, HHAT, ZNF461, TINAGL1, CLK4, PIK3R1, ZNF551, ZNF518A, PTBP2, ID3, BMPR2, LRP6, FAM169A, ENC1, ZNF616, EPRS1, SLC7A11, DBT,
MAP4K5, SESN3, CDC6, ZNF431, LGALS13, ZNF345, ATF3, ZMAT3, MTHFD2, DLEC1, ARRDC3, ZNF85, ARID5B, BRWD1, PSAT1, ZNF606, ZNF607, TCF7L2, ITGA6, ARRDC4, ALKBH8, IKZF2, SKIL, CXCL10, ZNF92,
ZNF100, BCL11A, ZNF267, ZNF493, GNPDA1, ANXA1, ZNF226, ZNF780B, NR3C1, TXNIP, ZZZ3, JUN, LYRM7, MATR3, ZNF227, ZNF573, KLF12, DDR2, HECA, BACH2, SYTL2, ID2, IER3, RESF1, IVNS1ABP,
RBAK, ZNF615, CTDSP2, EDEM3, ESF1, GINS1, CEP135, CCND1, KIF21A, NRIP1, ZNF268, ABCA1, CEP57, LUC7L3, ZNF160, ARL4C, PMEPA1, RORA, KLF10, SENP7, SMIM29, RNF138, ZNF331, ARHGAP42, BTG2,
ID1, DDX21, STC2, SLC5A3, ABLIM1, TFAM, NIBAN1, NABP1, CCNE2, ZMYM1, HYCC2, FAM117B, CCNT2, INSL6, NFIA, TRAF3, CADPS2, ZNF30, ZNF559, ZNF614, SLC38A1, THNSL1, BIRC3, SLC16A6, GJD3,
NIPBL, ANKRD46, PMAIP1, STK17B, ZBTB6, PARD6B, TGFBR3, BRCA2, PPM1K, CCND2, ZNF701, ZNF426, ZNF568, PTP4A3, MLF2, PGM2L1, MDM2, KIF3A, SPAST, ZNF611, ZNF273, ZNF430, MME, SLC39A10, GADD45A,
FGFR1, JMY, SRCAP, ZNF234, KPNA5, ZNF28, ZBTB44, EPHA4, SMAD5, MTX3, MBNL2, ZNF583, ZNF383, GK5, FN1, ZDBF2, CNTN1, SGK1, LARP4, TGIF1, ZNF181, ITM2C, SGK3, SLC40A1, WDR3,
SMARCAD1, ASNS, DPYSL2, PHLDA1, SP4, OSER1, GATD3, ZEB1, IFIT3, ZNF652, ZNF264, PRKCSH, TSC22D2, IGF2BP3, DDX60, ZHX2, ZNF570, RBM39, PLPPR3, RSBN1, USP1, INSIG1, WSB1, CKS2, ZNF10,
KBTBD6, NREP, LIFR, NOP58, ZBTB41, FMO4, CHORDC1, JMJD1C, ZFP62, COCH, TRIM13, DUSP12, LGALSL, ZNF669, ZNF714, ZNF254, ZNF429, ZNF347, PCMTD1, YOD1, CA2, MELTF, CASP8AP2, CPEB2
